CODAS syndrome
Saccharomyces cerevisiae S288C, Alliance of Genome Resources disease annotations

A syndrome characterized by developmental delay, and cerebral, ocular, dental, auricular, and skeletal anomalies that has material basis in homozygous or compound heterozygous mutation in LONP1 on 19p13.3.

Identifier: DOID:0111274
Synonyms: cerebral, ocular, dental, auricular, and skeletal anomalies syndrome; cerebral, ocular, dental, auricular, and skeletal syndrome; cerebral, ocular, dental, auricular, skeletal anomalies syndrome; cerebro-oculo-dento-auriculo-skeletal syndrome; LONP1-RELATED CONDITION
Parent terms: is a autosomal recessive disease; is a syndrome; is a osteochondrodysplasia; is a Congenital Hip Dislocation; is a Growth Disorders; is a Eye Abnormalities; is a Craniofacial Abnormalities; is a Tooth Abnormalities
Evidence codes: IEA electronic annotation

Associated genes (1):
- PIM1 (ATP-dependent Lon protease PIM1): implicated via orthology, IEA based on LONP1 (Hsa), Lon (Dme)
